Organism: Gallus gallus
Source: Gene Ontology annotations
Aspect: molecular function
Evidence codes: IBA biological aspect of ancestor; IEA electronic annotation

Genes annotated directly: enables, IEA (5):
- ADAP1 (ArfGAP with dual PH domains 1)
- KCNH1 (potassium voltage-gated channel subfamily H member 1)
- OBSCN (obscurin, cytoskeletal calmodulin and titin-interacting RhoGEF)
- ADAP2 (ArfGAP with dual PH domains 2)
- ADAP1L (arf-GAP with dual PH domain-containing protein 1-like)

Genes annotated directly: enables, IBA (5):
- CLVS1 (clavesin 1)
- CLVS2 (clavesin 2)
- RLBP1 (retinaldehyde binding protein 1)
- TTPA (alpha tocopherol transfer protein)
- TTPAL (alpha tocopherol transfer protein like)

Further genes annotated to more specific terms (70):
KCNQ1, WDR45B, ACTN2, KCNJ3, MYO1G, SESTD1, DFNA5, DNM1, AMER2, WIPI2, SCIN, MTSS1L, GSN, TMEM173, CAPG, RAG2, PFN2, SDCBP, KCNJ1, ARAP3, FCHSD1, SNAP91, OSBPL2, EXOC7, ATP13A2,
PLCZ1, COMMD1, FRMPD4, CATSPER4, ACAP2, PLCD1, FZD7, ZFYVE1, VILL, PLEKHA2, MAPKAP1, GBF1, PLCB1, HIP1R, GSDMA, AMER1, SVIL, LOC422308, KRIT1, KCNJ2, SNX18, SNX21, SYT9, TULP1, VIL1,
LDLRAP1, SDCBP2, HIP1, GRAMD2, TWF2, CGAS, SNX14, DAPP1, A0A8V0YRI6, NCF1C, FCHSD2, PLEKHA5, EXOC1, PICALM, SH3PXD2B, PICALML, TPCN2, FLII, RAB35, PLEKHA1

GO term: phosphatidylinositol bisphosphate binding
Binding to phosphatidylinositol bisphosphate.
Identifier: GO:1902936
Parent terms: is a anion binding
Child terms with annotated genes: phosphatidylinositol-4,5-bisphosphate binding (54); phosphatidylinositol-3,4-bisphosphate binding (16); phosphatidylinositol-3,5-bisphosphate binding (19)
